Organism: Candida parapsilosis CDC317
Source: Gene Ontology annotations
Aspect: biological process
Evidence codes: IEA electronic annotation

Genes annotated directly (1):
- CPAR2_204410 (uncharacterized protein): acts upstream of or within, IEA

GO term: meiotic joint molecule formation
The conversion of the paired broken DNA and homologous duplex DNA into a four-stranded branched intermediate, known as a joint molecule, formed during meiotic recombination. These joint molecules contain Holliday junctions on either side of heteroduplex DNA.
Identifier: GO:0000709
Parent terms: is a meiotic cell cycle process; part of reciprocal meiotic recombination
